Organism: Escherichia coli K-12
Source: Gene Ontology annotations
Aspect: biological process
Evidence codes: IBA biological aspect of ancestor; IEP expression pattern; IMP mutant phenotype

Genes annotated directly (5):
- dcyD (D-cysteine desulfhydrase): acts upstream of or within, IMP PMID:11527960
- glpE (thiosulfate sulfurtransferase GlpE): acts upstream of or within, IMP PMID:28756590 | involved in, IBA
- tcyJ (cystine ABC transporter periplasmic binding protein): acts upstream of or within, IEP PMID:26350134
- tcyL (cystine ABC transporter membrane subunit): acts upstream of or within, IEP PMID:26350134
- tcyP (cystine/sulfocysteine:cation symporter): acts upstream of or within, IEP PMID:26350134; IMP PMID:27481704

GO term: sulfur utilization
A series of processes that forms an integrated mechanism by which a cell or an organism detects the depletion of primary sulfur sources and then activates genes to scavenge the last traces of the primary sulfur source and to transport and metabolize alternate sulfur sources. The utilization process begins when the cell or organism detects sulfur levels, includes the activation of genes whose products detect, transport or metabolize sulfur-containing compounds, and ends when the sulfur is incorporated into the cell or organism's metabolism.
Identifier: GO:0006791
Synonyms: sulphur utilization
Parent terms: is a response to nutrient levels
